Organism: Homo sapiens
Source: Harmonizome dataset GeneSigDB Published Gene Signatures
Set type: PubMedID
Association: gene-PubMedID associations by PubMedID of publication reporting gene signature
Measurement: association by data aggregation

Genes (936):
ABCA1, ABCB4, ACADM, ACADSB, ACAP2, ACHE, ACP5, ACSL4, ACTA1, ACVRL1, ACY1, ACYP2, ADAM10, ADAM12, ADAM9, ADGRE1, ADH6, ADORA2A, AFDN, AGL, AGO1, AHR, AHSG, AIMP1, AKAP13,
AKAP5, AKAP6, ALCAM, ALDH3B2, ALDOB, ALOX5, ALOX5AP, ALPI, AMPD3, AMPH, AMY2A, ANK1, ANK2, ANK3, ANKHD1-EIF4EBP3, ANOS1, ANXA8L1, AOAH, AP2B1, AP3B1, AP3B2, APC, APOC2, AQP5, ARFGEF1,
ARHGEF5, ARHGEF6, ARID4A, ARID4B, ARSD, ART3, ASGR2, ASPA, ATF3, ATM, ATP2B1, ATP2B4, ATP7A, ATR, ATRX, ATXN7, AURKA, AURKB, AVPR1A, AZGP1, BACE1, BARD1, BAZ1A, BAZ1B, BAZ2B,
BCHE, BCKDHB, BCL2, BDKRB2, BDNF, BIRC2, BIRC3, BIRC6, BLZF1, BMP6, BMP8A, BPI, BRAF, BRPF1, BTAF1, BTG2, BTK, BUB1, BUB1B, C1QB, C2, C22orf31, C4A, C4BPA, C5,
C6, CA1, CA6, CACNA2D2, CAD, CADM1, CAMK4, CAND1, CAND2, CAPZA1, CASP8AP2, CASR, CAST, CBLB, CBLN1, CBX6, CCDC6, CCL14, CCL4L2, CCL7, CCNA2, CCNB1, CCNB2, CCND2, CCNF,
CCNT1, CCNT2, CCT6A, CD14, CD163, CD1C, CD34, CD36, CD37, CD3D, CD3G, CD40, CD48, CD52, CD6, CD79A, CD79B, CD8A, CDC14A, CDC25C, CDC42BPA, CDC5L, CDC6, CDC7, CDH3,
CDH5, CDK1, CDK18, CDK6, CDKL5, CDKN1A, CDO1, CEACAM1, CEACAM6, CELA2A, CELA3A, CELA3B, CENPA, CENPE, CENPF, CENPN, CEPT1, CERS4, CFB, CFH, CFHR1, CFL2, CFP, CHD1, CHD2,
CHGA, CHI3L1, CHI3L2, CHKB, CHML, CHRNA4, CIITA, CIRSR, CKS2, CLDN10, CLGN, CLOCK, CLPS, CLUL1, CNR1, COCH, COL11A1, COL11A2, COL16A1, COL1A1, COL4A1, COL4A4, COL6A1, COL8A2, COPA,
COPS2, COX7B, CPEB4, CPN1, CPN2, CPNE6, CPS1, CPSF1, CR2, CRCP, CRHR1, CRMP1, CRP, CRYBA1, CRYM, CSE1L, CSF1R, CSNK1G3, CSTF3, CTNNA1, CTNNA2, CTNNAL1, CTSD, CTSK, CTSO,
CUL2, CWC27, CX3CL1, CXCL1, CXCL10, CXCL12, CXCL3, CXCL8, CXCL9, CYP11B1, CYP1A1, CYP1B1, CYP24A1, CYP27B1, CYP2A6, CYP2C8, CYP2C9, CYP2J2, CYP3A7, CYP4A11, CYTIP, DAB2, DAPK3, DAZL, DCT,
DDAH1, DDAH2, DDB2, DDC, DDI2, DDX17, DDX21, DEPP1, DGKA, DHX9, DIRAS3, DLD, DLK1, DLX4, DNAAF4, DNAJA2, DNMT3B, DNTTIP2, DOCK1, DPYD, DSP, DUSP3, DYNC1I1, ECE1, EDN3,
EDNRA, EEA1, EGR3, EIF2B1, EIF3A, EIF3E, EIF5A, ELF2, ELL2, EML1, ENG, ENPP1, ENTPD1, ENTREP1, EPHB6, EPS8, ERCC5, EREG, ERF, ESM1, ESPL1, EVI2A, EXO1, EXOC5, EXTL1,
EYA2, EYA3, F11, FABP1, FAM107A, FANCC, FBLN2, FBN1, FBXO2, FCGR2B, FGA, FGB, FGF12, FGF2, FGFBP1, FHIT, FILIP1L, FKBP8, FLT1, FMO1, FMO5, FOLR2, FOLR3, FOXF2, FOXO1,
FPR1, FST, FTCD, FUT4, FXR1, FXYD2, FZD6, FZR1, G6PC1, GABPA, GABRA1, GABRA6, GABRE, GADD45B, GALC, GALNT3, GAS1, GATA1, GATA3, GBP1, GC, GCDH, GCFC2, GCH1, GCKR,
GJA1, GJA4, GJB2, GLUL, GMFB, GNRH1, GNS, GOLGA4, GOLGA8A, GOLGB1, GP2, GPC6, GPD2, GPLD1, GPM6B, GPR143, GPR162, GPR19, GRIK3, GSR, GSTA2, GTPBP1, GUCY1A1, GYPB, GZMH,
H2AX, H4C15, HAAO, HAT1, HBG1, HBP1, HCK, HCLS1, HCRTR1, HFE, HIBCH, HIP1R, HIPK3, HIVEP2, HLA-A, HLA-C, HLA-DMB, HLA-DOA, HLA-DQB1, HLA-DRB1, HLTF, HMGXB4, HMMR, HNRNPA3, HNRNPC,
HOMER1, HOXA2, HPD, HPN, HRG, HS2ST1, HS3ST3A1, HSD17B3, HSD17B6, HSD3B1, HSF2BP, HSP90B1, HSPA1L, HSPA4L, HSPB2, HSPH1, HTR2B, HTR2C, HTR3A, HYAL1, ICA1, ID2, ID3, IDE, IDO1,
IFI16, IFIT2, IFITM1, IFT88, IGF2, IGHG1, IGLC3, IL15, IL18, IL1A, IL1B, IL1RAP, IL1RN, IL2RB, IL2RG, IL6ST, INPP4B, INSL4, IQGAP1, IQGAP2, IREB2, ITCH, ITGA2, ITGA2B, ITGA6,
ITGAL, ITGB1, ITGB2, ITGB4, ITGB8, ITGBL1, ITPR1, ITPR2, JAK1, JMJD1C, KAT14, KCNA1, KCNH2, KDM1B, KDM6A, KDR, KIF23, KIF2C, KIF3A, KIF5C, KIFC1, KIN, KLF7, KLRC2, KMO,
KNG1, KRT5, KYNU, LAD1, LAMC1, LARGE1, LBR, LCAT, LCP2, LEFTY2, LGALS7B, LHX1, LIG1, LIMK1, LIMK2, LIPC, LLGL1, LMNB1, LMO7, LNPEP, LPAR6, LRP5, LTBP2, LUC7L3, LUM,
LYZ, MAL, MALAT1, MAN1A1, MAN1A2, MAN2A1, MAOB, MAP1B, MAP2K6, MAP3K10, MAP4K1, MAPK1, MAPK4, MATN2, MAX, MB, MBD1, MDFIC, MDM2, MED1, MED13, MEF2A, MEF2C, MEIS1, MET,
METAP2, MFAP2, MFAP5, MGA, MINPP1, MIR9-1HG, MLLT3, MME, MMP10, MMP16, MMP9, MMUT, MN1, MNDA, MPDZ, MPP3, MRC1, MRE11, MRPS31, MSH2, MSH3, MSX1, MSX2, MTM1, MTMR3,
MUC5AC, MVK, MX1, MX2, MXD4, MYC, MYF6, MYH10, MYL11, MYL3, MYO10, MYO9A, MYO9B, MYOG, N4BP2L2, NAIP, NAMPT, NAP1L3, NBN, NCBP1, NCOA2, NDUFS6, NEAT1, NEDD1, NEDD4,
NEK1, NEK2, NEK3, NF1, NF2, NFIC, NFIX, NFKB2, NID1, NINJ1, NIPBL, NKTR, NKX2-1, NME1, NOS2, NOS3, NPAS2, NPAT, NPY1R, NR1D2, NR3C2, NRAP, NRCAM, NT5E, NTRK3,
NUCB1, NUCLEOLIN, NUDT1, OCLN, OLIG2, OLR1, OPRK1, ORC1, OSMR, OTUD4, OXTR, PABPC1, PAEP, PALLD, PANX1, PARVA, PAX8, PBX1, PCK1, PCM1, PCSK2, PDCD4, PDE1B, PDE4A, PDE4DIP,
PDE6G, PDE9A, PDGFRA, PDGFRB, PECAM1, PF4, PFKL, PFKM, PGAM1, PGGT1B, PGM3, PHC1, PHF6, PHKG2, PHLDA3, PI4KA, PIBF1, PIGA, PIK3R1, PKIA, PLAGL1, PLCB2, PLCB4, PLEK, PLK1,
PLK2, PLK3, PLN, PLOD2, PLOD3, PLPBP, PLXNB3, PLXNC1, PML, PMM2, PMP22, PMPCB, PMS1, PNN, POLD3, POLI, POPDC3, POU6F1, PPFIBP1, PPM1D, PPOX, PPP1R10, PPP1R12B, PPP1R3C, PPP2R5A,
PQBP1, PRKAB2, PRKAR2B, PRKCQ, PRKD1, PRKDC, PROS1, PRPF39, PRPF6, PRR29, PRR4, PRSS8, PSAP, PSG3, PSG5, PSG6, PSIP1, PTEN, PTGDS, PTGIR, PTGS2, PTH, PTH1R, PTMA, PTN,
PTPN1, PTPN13, PTPN7, PTPRC, PTPRCAP, PTPRD, PTPRN2, PTPRT, PTPRZ1, PTTG1, PVALB, RAB22A, RAB29, RAB40B, RAD52, RANBP6, RAP1GAP, RAPGEF2, RAPGEF3, RARA, RARB, RASA1, RASAL2, RBBP8, RBL1,
RBP1, RCAN2, RDX, REG1B, RELB, RELN, RERE, REST, RET, RETSAT, REV3L, RFC1, RFPL1S, RGN, RGPD2, RGS16, RGS3, RGS4, RHOB, RIGI, RIPK1, RLF, RNF6, RNMT, RO60,
ROBO1, ROCK1, ROCK2, RPAIN, RPL28, RPL3, RPL39L, RPN1, RPS6KA4, RRP1, RUBCN, RYR1, S1PR1, SACS, SALL2, SCAF11, SCAP, SCARB2, SCG2, SCGB2A2, SCN8A, SCUBE2, SDC2, SDS, SEC31A,
SEC63, SEPTIN4, SEPTIN7, SERF1A, SERPINA5, SERPINE1, SERPING1, SGCD, SGSM3, SH3BGR, SHROOM2, SIRT4, SKIL, SLA, SLC12A2, SLC15A1, SLC19A1, SLC1A3, SLC22A1, SLC22A4, SLC26A10P, SLC26A2, SLC2A5, SLC4A4, SLC7A1,
SLC7A2, SLIT3, SMAD5, SMARCA2, SMC4, SMG1, SNRPN, SOD2, SOS1, SP3, SPAG5, SPIN1, SPINK1, SPP1, SPRR2C, SPTA1, SSBP2, SSNA1, ST14, ST8SIA2, STAG1, STAMBP, STAR, STK17B, STX6,
SUOX, SUPT20H, SUPT6H, SVIL, SYNJ1, TACC3, TAF1, TAF2, TAF4, TBXA2R, TCERG1, TCHH, TCL6, TEC, TEKT2, TERF1, TFDP2, TGFA, TGFBR3, TGM2, TH, THBD, THBS1, THBS2, THRAP3,
TIE1, TIMELESS, TIMP3, TJP1, TLE4, TLK2, TLN1, TLR2, TM4SF5, TMED10, TMEFF1, TMF1, TMOD3, TNFAIP3, TNFRSF10B, TNFRSF10C, TNFRSF11B, TNFSF13B, TNPO1, TOB2, TOM1L1, TOPBP1, TPMT, TPR, TRAF1,
TRAF5, TRIB1, TRIM22, TRIM24, TRIM27, TRIO, TRIP11, TRIP12, TSC2, TSN, TSPAN13, TSPAN7, TSPAN8, TTK, TULP2, TUSC2, TYR, TYRP1, UBE3A, USO1, USP1, USP12, USP16, USP32, USP8,
USP9Y, VASP, VCAM1, VCX3A, VIPR1, VSNL1, WAS, WBP1L, WDR83OS, WEE1, WNK2, WT1, XK, XPA, XPC, XRCC1, XRCC4, ZBED11, ZBTB33, ZBTB6, ZER1, ZFX, ZMYM6, ZNF124, ZNF146,
ZNF175, ZNF177, ZNF184, ZNF22, ZNF23, ZNF273, ZNF280B, ZNF345, ZNF35, ZNF43, ZPBP

Gene set: 18199535-SuppTable1
Study: PMID:18199535
Link: http://genesigdb.org/genesigdb/signaturedetail.jsp?signatureId=18199535-SuppTable1
